Organism: Homo sapiens
Source: DisGeNET, all sources
Class: Finding

Score 0.1 to 0.3 (30):
AEBP1, COL1A1, COL5A1, COL5A2, CTNNB1, DYNC1H1, BPTF, FBN1, GRIN2B, H3-3A, HNRNPK, PLOD1, PTCH1, PTPN11, ALDH18A1, RET, STIM1, TAF1, TGFBR1, TRPS1, SRCAP, STRN4, MAGEL2, PHIP, FKBP14,
ARID1B, FKRP, PYROXD1, IRAK1BP1, EBF3

Disease: Range of joint movement increased
UMLS: C1844820
